Disease: congenital generalized lipodystrophy type 1
Species: Saccharomyces cerevisiae S288C
Database: Alliance of Genome Resources disease annotations
Description: A congenital generalized lipodystrophy that has material basis in an autosomal recessive mutation of AGPAT2 on chromosome 9q34.3.
Identifier: DOID:0111135
Synonyms: AGPAT2-related Brunzell syndrome; Berardinelli Seip congenital lipodystrophy type 1; BSCL1; CGL1
Parent terms: is a congenital generalized lipodystrophy
Evidence codes: IEA electronic annotation

Associated genes (1):
- SLC1 (1-acylglycerol-3-phosphate O-acyltransferase SLC1): implicated via orthology, IEA based on AGPAT2 (Hsa), Agpat2 (Mmu)
